preantral ovarian follicle growth
Rattus norvegicus, Gene Ontology annotations

Increase in size of follicles surrounded by two or more layers of granulosa cells up to the onset of antrum formation.

Identifier: GO:0001546
Parent terms: is a ovulation cycle process; is a developmental growth; part of ovarian follicle development; part of multi-layer follicle stage
Aspect: biological process
Evidence codes: IDA direct assay; IEA electronic annotation; ISO sequence orthology; ISS sequence or structural similarity

Genes annotated directly (3):
- Amh (anti-Mullerian hormone): involved in, IDA PMID:11133686
- Gpr149 (G protein-coupled receptor 149): acts upstream of or within, ISO
- Zfp830 (zinc finger protein 830): involved in, ISS; IEA; ISO
